# EBF4 (EBF transcription factor 4)

Organism: Homo sapiens
Source: ChEA3 tissue library, breast
Content: genes co-expressed with the factor in samples of this tissue

Co-expressed genes (300):
PRAMEF27, SPATA31A3, OR7E41P, SHC2, PRSS45P, RP11-101E19.7, ZNF76, TSPOAP1, CCDC9, PIGQ, ACBD4, ZSCAN18, DTX3, PCED1A, UBOX5, MUS81, SHISA6, ARMC5, ZDHHC1, SLC32A1, NFATC4, MED25, JUND, HNRNPA1P2, PLEKHH3,
LTBP3, SLC22A17, CRTC2, SGSM2, FAAH, INO80B, LZTS2, TSC2, SYNDIG1, VWA2, IDUA, LYZL1, TCIRG1, TMEM259, BCAM, RETREG2, WDR90, GSDMD, AC007394.3, TMEM222, ATXN7L3, GAA, OPRL1, SIX5, IFT140,
CLCN7, SPPL2B, RP11-526D8.7, ADORA3, SLC25A45, ATP2A3, FHIP2B, PHLDB3, GNB3, TNFRSF14, WDR6, CDAN1, FBLL1, OR7E104P, CFAP144P2, MIB2, ATP6V0E1P2, KIF12, HHATL, DPP7, RP5-849H19.2, NOXA1, NUTF2P6, HDAC7, THOC6,
A3GALT2, KDM4B, SNRNP70, PTOV1, HSF4, PIP5K1C, RP3-388M5.8, RHOT2, APBB3, RP11-679I18.4, RP11-97O12.3, CPLX1, RP11-419L9.1, FAM25EP, KHDC1P1, HNRNPA1P20, CDIPT, CAPN10, RP11-3L10.3, FAM90A11, TAAR6, CTC-479C5.6, AC023908.1, RP11-408E5.6, RP11-137P24.5,
PROP1, AC018717.2, MBD3L4, MAN2C1, MYO15B, OR4C1P, RP11-405F3.2, PPP6R1, GRK2, XTBD1P2, IHH, PRAMEF25, LMNTD2, PRSS44P, ZNF861P, OR10C1, RPSAP57, TUBB8P4, RP11-173E2.1, HDGFL1, MTND4LP24, OR5P3, OR5AU1, OR8A2P, CERS4,
MTCO1P35, TRBV7-9, SLC49A3, FCGRT, GSX2, HDAC10, OR6D1P, GRAMD1A, RING1, HES3, RNF31, OR10AD1, SYNGAP1, TUBGCP6, MBD3L3, CEACAMP6, NUMA1, OR7E66P, RPS3P7, ZNF589, IQCC, ANKRD13D, NFIC, ECHDC2, LONRF2P2,
PIDD1, BHLHA9, RP11-710E1.1, RP11-49K24.5, WASH3P, SIGIRR, PRAMEF8, APLNR, FAM181A, UCN3, RP11-455J15.1, RPL21P8, RP4-631H13.5, SPEG, RP11-18B16.1, PNMA6A, AC004953.1, MAGEB18, GSTA10P, HNRNPA1P35, NISCH, OR6C1, LZTR1, ZNF276, PRR36,
ZNHIT1P1, GPX5, OR4C49P, ANKS3, KIF5A, FOXS1, TNK2, UGT1A2P, DMPK, ENKD1, OBSL1, OR10R3P, AE000658.25, MLNR, RBAK-RBAKDN, MTMR9LP, GDF6, TLE2, CRIPTOP5, ZBTB48, ZIC3, PSMC1P4, RP11-941H19.1, TNRC18, CACFD1,
HPN, MARK4, RUSF1, PITX2, RP1-292L20.2, NXF3, PRSS3P3, STK36, RHBDF1, ZBTB22, TPO, RP11-790I12.6, FAAP100, SSC4D, POLR2J2, OR8A3P, KLC4, TBC1D17, PPP1R12C, AKAP8L, AP1G2, POLRMT, NUTF2P8, SLC6A13, RP11-388K12.3,
SIRT3, BBS1, YPEL3, CIC, OR1N2, B4GALNT4, MYH7B, TRIM62, TMEM8B, RP11-76E16.2, RPL5P7, RFNG, FBXW4, RP11-107G24.3, C1QTNF5, D2HGDH, OR2L5, ZNF862, ADAM20P3, ZDHHC11, HNRNPA3P7, XXBAC-B33L19.15, MRGPRE, CH17-184J24.1, ZNF865,
HDAC6, HEXD, RP11-346J10.3, VILL, NME3, MAP3K10, CD8B, ARRB2, RP11-812D23.1, VDR, LMF1, RP11-346J10.2, ARHGAP9, IL17A, CER1, OR7E83P, IRX3, SORBS3, CNKSR1, FASTK, CRIPAK, POLD2P1, TRBV12-3, SSH3, CLASRP,
TRBV5-8, DGKQ, SMPD4P2, RP11-419N10.5, RP11-241N4.2, ACAP3, ARID1A, TAFAZZIN, NCOR2, WASH2P, SLC2AXP1, SMIM23, LINC00265-3P, PLXNB1, GOLGA8G, RP11-750I4.2, RP11-101E5.2, RP11-744K17.3, ARAP1, CTB-83J4.3, AC009892.5, ARAFP1, CEACAMP1, MTCL1P1, RPL7L1P7
